ZNF282
Homo sapiens, Harmonizome dataset JASPAR Predicted Human Transcription Factor Targets 2025

zinc finger protein 282.  (NCBI Entrez Gene Database, 8427)

Link: https://ncbi.nlm.nih.gov/gene/8427
Set type: transcription factor
Association: target gene-transcription factor associations predicted using known transcription factor binding site motifs
Measurement: association by computational motif search

Genes (2500):
H4C15, TRIM6-TRIM34, SLC39A13-AS1, H3C7, PRR20E, HNRNPC, USP49, IL17F, RPL15, POTEE, BEX2, PCGF3, FAM9A, ALPP, ZNF77, ZNF785, CEP63, MTCH1, CADPS2, HSPA1A, POTEF, ETV4, HOXA10, HOXA10-HOXA9, PMF1-BGLAP,
INHBC, MOGAT1, SATB2, AADAC, PPP1R1B, PAX7, MYCBP2, ZBED1, DHRSX, CFAP73, RIPOR3, GNPDA1, STK10, POFUT2, RIMS2, PRSS51, NRXN2, PYDC1, KDELR2, TRPM4, CERS6, H2BC4, DNAAF19, SHOX, TAOK3,
CTAG1B, ZNF567, RIPK2, RCAN1, MPZ, LGALS9C, PRDX5, ZNF212, PSMB9, LYZL4, EVC2, NEMP1, ANP32E, IL2RG, STOML1, PML, RAB11FIP5, PLS3, HBG2, PROC, ZP4, SMARCA1, CTDSPL, POLR3A, SRP54,
ERO1B, NUTM2D, NUTM2B, NUTM2A, DESI2, TCF7L2, ABHD12B, CREB3L4, BCL11B, RAB30, KCNH8, CHTF8, DERPC, SGMS1, TSC22D3, FMO4, HNRNPA1, CBX5, ZSCAN30, ATP2B4, TDRP, CHCT1, KRR1, PAPLN, SLC15A3,
C1D, LIN54, GTF2IRD2B, NPRL2, SMIM3, KDSR-DT, UBXN6, SLC48A1, SIRPA, PSG8, SEC14L2, TSR1, LRRTM1, TBCD, CEACAM4, SHD, NRAS, EXOC7, PSPC1, CHPF2, HUNK, MIS12, RGS9BP, PTGER1, RGS18,
FNDC9, PLIN4, TM9SF4, SLFN13, DDX3X, DSC3, PINLYP, ARR3, SNX32, COX7C, HBE1, OR51B5, NANOG, LIAS, RPL9, H2AC11, RBL1, SCRT2, PGGT1B, ZNF670, TRIO, CHRFAM7A, MRC2, MPP3, RBM14-RBM4,
RBM4B, RCC2, FYB2, WHAMM, FKBP14, ADCY7, NEFH, GP1BB, ZNF784, GRIFIN, OR2B11, PLA2G2A, FAR2, ARPIN-AP3S2, TNNT2, MRPS18B, ZNF260, MOGAT3, CFAP144, TOB1, TIRAP, NTNG2, RASSF6, SMURF2, HOXD1,
BRWD3, KCNA2, MAP3K12, PLEKHO2, ZSCAN22, TFE3, LLGL1, CSNK2A2, LYPD3, RNPC3, MAP4K2, ESS2, UXT, SPICE1, CYB5D1, CCN3, FXYD6-FXYD2, FTL, GTPBP6, UPK2, TNFRSF1A, SAA2, ALG8, NHS, BCL9L,
SP100, POLG2, SOCS4, ANKRD36B, MED8, RELL2, KCNK10, ZMAT1, PLEKHA4, SLC1A6, ETV3, HPSE2, ATF7, TSPY10, ASDURF, RFPL3, TAS2R46, LONRF3, SEH1L, TNIP2, FGR, MS4A2, CNRIP1, ATOSA, TSKS,
ALG10B, DDX42, SSC5D, PELI3, MOSMO, GRK3, ING4, KRT18, SDK2, NIT1, PFDN2, GAL3ST1, DNAJC1, CYP2F1, ZNF239, CETN3, SLC24A1, BNIPL, CNKSR3, DUSP13B, CDC7, ELF2, WBP2NL, PCDHA6, GLIPR1L2,
HSD17B8, LONP1, INTS14, NFKBIL1, PPME1, WDR20, LRFN5, USP25, L3MBTL4, SLC6A5, RFX5, VPS37A, MFF, FMO1, KCNC3, AGL, MRPL30, RPS6KA2, PUS7L, TIE1, PTPN7, MOK, EDAR, HNRNPD, ZNF443,
GTSF1, PPP2R5B, NUDT19, CEACAM5, TMX3, CCDC102B, TMEM119, UNC45A, SLC25A48, ZNF367, GYPE, ATG2A, ZNF274, PSMA3, RPL17-C18orf32, RNASEH1, KDM1B, TPMT, CDH19, SNRPB, COA7, TASP1, IFI30, GGA1, CNTNAP1,
DHX33, DAXX, SLC6A16, FASTKD1, ARMC1, SND1, RAB41, DUSP2, OR8B12, LZTFL1, ELMOD1, AP2S1, FBXO25, TTF1, COPA, LOC100288966, ZNF385A, CYP19A1, SOCS3, XRCC6, IER3IP1, RYBP, HSPB7, RAET1E, USP48,
TAF1D, MED17, SRRM5, RFFL, KLF1, SYT15, POLR1A, AOC3, NFE2, COPZ1, GPR183, KREMEN2, CD59, GPR88, GRIPAP1, HRH2, TTC4, SNCA, CLDN7, DMWD, NLRP2B, TBCK, IWS1, SRGAP2, PLPPR3,
LOC112694756, PRAC1, VPS33A, SYT13, KLF11, SEMA4G, ZNF683, CALM2, ABCF2, H2BC6, DYNC1I2, CCKAR, NAB1, HDAC3, CTF1, POU3F4, NNMT, HEPACAM, KLF10, TEX28, TKTL1, TMPRSS4, NLGN4Y, MMADHC, LOC124905743,
SV2C, SMYD2, ARMCX2, S100A5, ADGRB3, SLC2A4, UBE2E1, LOX, DIPK1C, TAS2R10, ACTL7A, CLIP4, TIPE3, HDHD2, AP1S1, RAB5B, RAB27B, CDH17, OR10A2, LAMP1, IL20, SLC9B2, TPM3, OR2M5, TMEM190,
DYNLRB2, SPESP1-NOX5, NPIPA8, PI3, OPN1SW, ZBTB45, CBLN4, TONSL, IGSF22, ATXN7, PMEPA1, AP4M1, ATP5PF, NIPSNAP1, HSPA4L, ICAM3, NAT8, TAS2R43, PDE4C, ZBTB9, CLDND2, IFNGR2, ZNHIT2, VIPR1, STPG3,
MDN1, PIH1D2, CCDC85A, MYO1E, MTFR1L, IRF3, CWC27, VPS37B, EXOC3L2, IL2RB, VPS50, WDR49, OR2T2, WNT5A, SPDYE4, ADGRB1, DEFB105B, PSTK, CA10, SZT2, ALKAL2, RALB, FOLR2, SEMA6B, UPK1A,
SMPD3, CPNE5, AP3B1, NANOS2, HOXC11, PRRG2, RBFOX1, HIF1AN, HHIP, CR1, ACTMAP, MOCOS, RBKS, HSPA1B, PFAS, ILDR1, PEX13, CST3, ITGA7, CAPN14, SLC25A45, PRDM8, ASGR1, DDN, LIPJ,
CTC1, MYCN, GLRA2, ACAN, PPP1R13L, RUNDC3A, ZNF316, CTAG2, PKP3, BLOC1S2, ACKR3, ANKRD18A, PHF2, GOLGA8B, RSL24D1, SLC22A14, SPATA21, EHD3, TCF21, TNFRSF13C, ZNF197, MRPL50, GGCX, CXCR3, TSEN15,
RABEP2, SLC17A7, MIMS1, RNMT, LNX1, PNKD, ZMYND15, LHX2, TCEAL8, P2RX3, DAPK3, FBXL19, RPS27, TAC4, SLC25A30, COL8A1, ELF3, PPM1B, BCL3, APBA1, DCAF5, RBFOX2, PSG9, CHST1, SLC2A14,
INSYN2B, TIMM21, SLPI, QNG1, RBM12B, TLN1, BRD8, KIF20A, SCO2, SETDB2, ABI1, CEP70, FLII, CCDC157, C2CD2L, TCEANC, CAND1, MIOS, PPAN-P2RY11, SOX1, CDH12, KHDC4, LGALS1, LRIG3, GPR84,
CD209, TLE2, RIDA, CTCF, C2CD3, SHMT2, SEMA3D, ARFGAP3, SULT2A1, RBMY1F, RBMY1E, RBMY1D, SPRR5, TSLP, APOBEC2, CLIP2, OPRPN, LHX1, UBE2W, PDE1C, NYNRIN, PIGV, YWHAZ, SOST, RABL3,
YBEY, LMO2, SIK3, NUDT3, CPLX3, TELO2, ENO1, MT2A, SLC25A53, MBD5, NISCH, FAM168A, GSAP, LYNX1, VSTM2L, PTPRG, NEBL, RTKN2, DOCK6, NLRP14, ZNF214, ZBTB12, EHMT2, HLX, FGD3,
FKRP, ZNF804A, LILRB4, PNLIP, FBXO44, FAM91A1, EMP2, SNTA1, POLD2, BICDL2, MPV17, PLAA, VPS52, RPS18, MRPL14, KIAA1328, ADIPOQ, HINT1, ASB4, APOE, FBXO46, ZCCHC18, CAPN2, CYLD, SPACA6,
USP54, VCY, PCBP3, GNG7, ITGA5, EFTUD2, FCSK, C1QTNF1, TEP1, FAM120A, PAX4, IQGAP3, WDHD1, KIF16B, GOLT1A, PPP2R2C, FRRS1L, TMEM61, TREM2, PRRT3, ZFPM1, SYF2, FAM193B, SLC35B2, MAX,
SYT10, GIMD1, ZAP70, SFXN5, SMIM17, DHCR24, FRK, SPEM1, POGK, ULBP3, RPS19, MAPRE2, CSNK1D, COMMD7, ZNF180, SYT6, PPP1R14A, TPPP3, DYNC2H1, BEX5, ASPA, NDUFA1, SLC7A6OS, PRMT7, ZNF787,
DPEP2, PNO1, ADAMTS12, UPF2, ZNF736, FGF19, MAGOHB, SLC7A8, SLC2A12, NUF2, TNF, PRR11, AMFR, THAP2, STAT2, GDNF, ADCY10, NUDT16, CCDC169-SOHLH2, PYCARD, CTU1, USP38, ZRANB3, HDAC2, SMIM10L2B,
INPPL1, SNRPF, HNRNPA3, ACKR1, GPC6, NOXO1, ANXA8L1, FST, H2AZ2, CABCOCO1, ARL8A, DEFB119, EML2, EPS15L1, LAMTOR1, TOMT, PTGR2, SCAF8, MYZAP, SCAND1, VPS54, TMBIM4, ENSA, DACT2, SLFN14,
MAPK3, DCP1B, TRIML2, SIGLECL1, PRKCE, SNTB1, MRGPRX1, TUBA1A, ITM2C, IFIT2, FOXP2, HOXC10, GDF11, AMOTL2, MYD88, KCTD10, UBE3B, FAT1, ERLEC1, RARRES2, UBE3C, SYN3, IZUMO2, KLF15, DMAP1,
ERI3, SRP72, AEN, PFKFB3, BUB1B-PAK6, PCDHB12, ANKFY1, CRACR2B, USP53, PTCD3, KLF5, OTOP2, PCNX4, BAZ2B, LARP4B, HOMEZ, TCAF1, CD300C, E2F2, KCNK17, TMBIM1, PECAM1, TRIM26, NMD3, GMEB2,
MRPS7, MMP8, MRPS18A, MDGA2, MYLK4, H3-3A, GLS2, GNB1L, RTL10, NSD3, TUBGCP3, SNTG1, NUGGC, TUBB4A, SLC20A1, RIPPLY1, FOXN4, SACM1L, NUP210L, VKORC1, PHF6, OSGEPL1, LRRC55, UPF3B, NME3,
HOXA9, MYBPC3, PPP2R5D, GTSE1, MMP24, CADPS, ITIH6, HPDL, TMEM253, DNA2, NFIL3, IFT88, NXF2, WDR83OS, FAM89A, NOCT, PSMD5, FADD, FBLIM1, KCNA10, AKT1, IRF6, KCNQ4, GRAMD1C, POT1,
HNRNPH3, TZMP1, HTATIP2, MFSD6, TRIP12, FTSJ1, BCLAF3, NDUFAF5, CLCN4, FPGS, RNPEPL1, TNFSF8, PPIAP39, PLEKHO1, MYOT, TOR3A, CALCR, FAM216A, PRNP, FAM174A, GPR155, CPB1, RAB37, TCAP, LPAR6,
UNG, STING1, FANCM, IL1R1, LEAP2, UBE2T, GKN1, ALDH1A1, SWAP70, RAD51AP1, CHORDC1, HNF1A, TMEM184A, PEX5, XAGE3, DDX18, TMPRSS13, NLRP1, TNXB, P2RX5, PRRT4, LMBRD2, SHROOM3, ALDH9A1, KCTD17,
FREM1, TMEM151B, LANCL2, HABP4, PDE10A, DHX35, SLC9C1, MRPL24, SMIM30, PLAAT4, SLC35A2, BEAN1, MORF4L1, MEF2C, TARBP2, TTC33, KDM8, MTMR6, SUMO1, SLC25A2, ST3GAL5, CD46, CCNE2, TRAK2, SLC25A51,
RSRC1, TRIM75, SLC17A3, C2CD4B, ATXN7L3, TMIGD1, IMPACT, CABP5, PAFAH1B3, DDAH2, MOGAT2, PTGES2, METTL2A, CCDC186, LARS1, OR6M1, PADI1, GPRC5B, IRAK2, PRX, CLDN1, CLDN16, RPUSD3, CLPB, CHURC1,
CHURC1-FNTB, RPLP1, SVEP1, SENP1, HPN, TAF11L11, LYSMD1, HDHD5, ASB13, HEMGN, REPS1, AMZ2, TIMM23B, TIMM23, ZHX1, HACD3, ARHGAP9, PRR15L, PSMD3, OR10AG1, ATP6V1C2, NDUFA2, ARHGAP40, GATA3, SYNGAP1,
ZNF669, KRT19, ZNF234, CNOT3, KCNJ8, PASD1, GTF2E1, URM1, PRRC2B, ARL6, PKN1, MAGEA1, SELENOT, GRK6, PTPN18, PTPN23, LRRK2, BGN, ZNF428, ZNF345, PPIL4, NDUFB1, RSPRY1, PSME3IP1, GMCL2,
TVP23C-CDRT4, THOC2, SMARCA5, CBX8, ACSF2, CNTN4, AARSD1, RAB40B, OR52W1, NINJ1, KDM3B, MAGED4, ACTR3C, LRRC61, RAB1B, ABHD1, CCDC181, MMP14, PTPRN, SLC6A15, CD163, SCGB1D1, NKAIN2, SNUPN, KCNH2,
KCTD11, CLINT1, CCDC60, CACNA1C, IFITM10, RNASEK, TAS2R9, SUN1, TRIM51G, SP140L, FAM187A, TOPBP1, KCNK16, PER1, CTXND1, PSMC5, PPM1E, ADAR, ARHGAP30, SDC4, NUP93, MEAK7, ALDH2, USP8, HSD17B4,
OXGR1, MRPS11, MRPL46, METTL2B, WNT6, PAQR6, RBMX, GSG1L2, DCTPP1, YWHAE, CCDC185, MMP27, REV3L, SRCIN1, HTR2C, PPIL3, NHEJ1, MECOM, ANGPT1, PLAC8, SH3BGRL, HMGN5, ERICH4, VSIG2, TGFBRAP1,
TM6SF1, HHIPL2, OR52A1, ENDOU, RNF43, TMEM114, ATF6B, IDH3B, CSNK1G2, SEC24B, CSMD3, KCNMB3, ACOX2, OTOR, POFUT3, ZBTB20, EPHB6, ZNF792, GNA13, DEDD, KIAA0825, KHDRBS1, CCL1, ENDOV, LYPD5,
ZNF283, RAB5A, EFHB, MST1R, FAM107A, MEGF10, AP1AR, SMIM8, TCEAL5, TNS1, WTIP, GFAP, ATOH8, ASL, NXPH2, CLSTN1, ARHGAP21, DNAH2, CMTM5, H2BC12L, ZFYVE26, BCL2L15, B3GALT5, MDM4, TSPAN7,
SPTB, RIMS3, TRPM2, ZNF83, SLC30A9, CEACAM7, TMPRSS9, ZNF790, BLOC1S1, PTPRN2, SLC16A7, GPR21, PITPNC1, TMEM265, SMIM11, BCL2L11, WNK1, CD244, TLK2, STK24, MAP2K7, MARCHF9, PNPO, GNPNAT1, TAS2R31,
UNC13A, PANO1, MYO1B, ABCC8, SLC39A13, CD5L, KATNAL2, DCAF4, STXBP5, MBOAT1, SREK1IP1, NPHP4, CASP1, ODAD2, PMEL, FGFBP1, STH, POU6F1, KDR, MAGEA3, RB1, SPATA22, SPMIP6, SLC25A6, EIF4E1B,
SNCB, IQCF1, TSR3, GNPTG, EDC4, OPHN1, APOBEC3D, ADAMTS3, RNF41, IFT46, PHC3, CYP4F3, CNOT7, FAF1, SAMD3, TREML4, TMEM200A, ARMC10, TSPAN33, GPATCH3, CCDC63, MRPS15, MLKL, MIMS2, FOXD4L5,
KCNH3, ETHE1, TRIM42, RDH5, TPP2, DAGLB, LDLR, DLK1, VAMP8, KEL, UNK, SUFU, L1CAM, ALDH5A1, MARCHF1, LARGE1, SRP9, ACADM, RFPL1, HSP90AA1, B3GALNT2, PIK3R2, OR9A4, IPO8, BCL2L12,
BTBD3, DIAPH2, ABCB7, VGLL2, TMEM218, CCDC167, ATP11B, LRCH4, USP34, LY86, GNE, TMEM239, ANAPC4, SYCP1, TAFA4, AFF2, ALOX5AP, MRPL11, DYNLT5, CRTAC1, MACROH2A1, MCM3AP, OBI1, STAC3, BCAT2,
LRRCC1, MYLK, STX18, SSR3, ST7L, CLDN5, NMRK2, LIPG, ADAMTSL1, PSMB8, FAM153A, SLX4IP, DAZL, GRIK5, TMEM242, ACTL8, NCLN, MS4A7, MS4A14, ALKBH8, MT1A, SLC25A37, DUOX2, NMRAL1, ESM1,
TTC39C, MAP7D3, SLC2A7, ZNF333, BOC, SPRED3, GGN, SERPINB10, MMEL1, ELOF1, EID2, PLCL1, MED12, KLC1, ACAD9, HAVCR1, SLFN5, RPL22L1, ZFP37, CIDEA, SH3GLB2, SKAP2, CNFN, CLRN1, GPNMB,
NDUFS6, LAS1L, RCBTB2, ARL5C, SPOCK2, BTNL3, NSMCE2, S100P, CYP11B2, TRMT10A, MTTP, SNORC, ADIPOR1, LRRC3, NCAPH2, DIPK1A, ZNF519, TUBA4B, MRPL47, NDUFB5, GPR137C, HMCN1, SHANK1, ACCS, PLA2G5,
EEF1E1, GOSR2, PRR33, SV2A, TJP2, CD55, RNASE3, FBXO28, NAMPT, DIO2, RET, ANKRD36C, GSTM1, GSTM5, KCNB1, AMDHD1, GLOD4, MRM3, UBE2Q1, KCNC2, ZNF112, GNAO1, FHL2, PICALM, ZFHX2,
THTPA, FEN1, ELP4, IMMP1L, MYRF, COX4I1, XCR1, HOXB2, OSBPL8, TMEM70, ELOC, ZNF564, LAMA4, PTX4, APBB1IP, USP14, ZSWIM6, POLR1G, IGF2R, DNAH8, NBPF10, MPZL3, PTP4A3, VTCN1, CA6,
PROK1, APCDD1L, PPP6R2, TPM2, PKD1, OR1D5, REG3G, CYRIB, CHMP4B, MRPL32, DUSP13A, S100A7A, RPS3, HJURP, PDXP, KIF27, DDI2, SLC25A38, UBC, LIN7C, PPP2R1A, FOS, ADCY8, RNF112, TPGS2,
CDCA7, EPC2, TMCC1, HDAC9, STAG2, MRPL42, SLC44A4, POU2F3, TMEM130, COG6, P2RY8, TTC9, SPIN3, MITF, SMIM40, TMEFF2, GARIN6, FLOT2, SF3B1, GPX8, LRCOL1, SPATA25, CSRP1, OIP5, MINAR2,
CGAS, FOXD4L3, TNS3, STRADA, ELMOD2, NDUFB7, GANC, VPS13B, ACD, NPM3, CLTC, BOLA2B, MATK, ZNF563, CORIN, ZBTB41, SCGB2A2, NDRG2, ISX, GPKOW, MLYCD, RASEF, GIMAP6, GJB5, AP1M2,
STEAP1B, ABCF3, LRRC37B, ARHGAP1, ARPC5, SCAI, ADGB, LDLRAP1, A2M, VPS4B, SNCAIP, LAPTM4A, MBTPS1, OLFM3, POMGNT2, RAMP1, PAPOLB, TAF1B, ERLN, UFM1, TBC1D22B, GPLD1, SYT14, MLEC, LRIG1,
ZSWIM9, DNAAF11, NDUFA11, FLOT1, MSGN1, CD48, RASGEF1B, BIRC3, DRC1, S100A10, PDIA2, RGS5, ANKRD40, AGK, ZNF235, TAF11L12, RALGDS, ZG16B, PLAT, ZNF536, KRT4, GLMP, ARFGEF1, FANCD2OS, LAMTOR3,
MT1H, PBK, FAM236B, SRRM4, TNFRSF14, NUP107, E2F3, DEFB103B, ST3GAL1, SHFL, COL27A1, MIPEP, CT45A10, FKBP5, AK1, CADM1, NOB1, TMEM121, AGPAT4, MCM7, LRRC59, AKR1C2, PPP1R16B, BCDIN3D, NT5C1B-RDH14,
ZNF732, RAB33B, AREG, APOL6, GRM2, ZNF749, CEBPE, FAM149A, ABITRAM, RNASEH2C, BDKRB2, NDUFC2, PRSS58, ASTE1, MCOLN2, ARMS2, ALG6, NRBF2, TEX11, LILRA6, GGTA1, HPS3, POLA1, SLC38A2, SPI1,
SALL1, TMC3, LYSMD2, TMOD2, CASTOR2, CHRNE, TRIM28, COPZ2, MKNK1, MOB3C, TRIM46, ZNF219, MON1B, IQCF2, LARS2, WSCD1, GALNT15, TKTL2, IFNAR2, PTGFR, AHSG, NUDT7, MYL2, LHFPL7, BTN3A3,
ASPHD2, PCYT1A, ST3GAL2, SDR39U1, MYH1, MRPL45, ATG13, SACK1E, RAB9A, ARMCX4, HLA-DQB2, PIM2, RPAP1, ASF1A, PIK3C2A, EZH1, SMOC2, PRDM10, PACSIN3, SLC25A21, NAIF1, SLC25A25, RNF113A, HAL, WHRN,
SAYSD1, NCR2, SLC8A1, FN1, ATP5PD, FBXO36, PISD, TNFSF12-TNFSF13, MVB12B, OR4N2, EFCAB12, KLRG1, MCAM, CDK5R2, FARSB, ZNF799, INHBA, DUSP12, NSG2, FAHD2A, TTC32, RTBDN, PDIA4, LORICRIN, ZNF598,
NPW, ALKBH4, SIN3A, KIAA0513, LRRN1, CLEC20A, PHF20L1, PATZ1, MUCL1, PCDHGA5, MSI2, KRT16, POLR2K, EFNB3, CCDC122, MRPL40, TMEM63B, SEZ6L2, CCDC142, MIURF, CNTN1, PIDD1, ACTRT3, FAM81B, ADCY6,
CCRL2, HOXA4, NR1I2, RPL39, CIC, SNAI1, KRIT1, CHIC1, SPINT4, ANKRD7, DNASE2, CUL5, RBM48, TAF1A, RARA, GYPB, ARMC2, ADRA2A, NR2E1, ARHGEF7, KPTN, SDAD1, MMP1, SPIN2B, CRX,
TMEM250, FASTK, ZNF575, CAPRIN2, FAM204A, SIDT2, NEU4, GRAP, USP35, CMC4, DDX60, SCGB1C2, GPBP1L1, MPRIP, CPNE1, NOTCH4, RAB3B, DOK4, ARHGAP22, RADX, CHST2, LUZP1, SPOP, UBE2E2, TIPE2,
TNFAIP8L2-SCNM1, ARL17B, SMG5, TMEM79, YME1L1, ATAT1, NABP2, NLRP3, LOC102724560, HR, SKA2, CD320, KLHL35, SLC38A1, ODF4, POLK, ARL6IP6, PRPF40A, SEPSECS, PITRM1, BRD1, CNTD1, COA3, DISC1, CRLF2,
ARMCX6, PPP1R26, TIGD5, LGALS12, TMEM168, HERPUD2, DDX56, TAC3, RMDN2, PEX11B, SLC38A8, DYNLT3, LMNB2, PLEKHB2, UBL4B, LIFR, PTPRCAP, CLN3, MPC2, LRP6, CTSF, PRKAR1B, STARD3, NDUFB3, TULP1,
GNAI2, PIGR, CFAP53, ZNF229, ZNF337, MAP7D2, DHX34, LVRN, DBI, CIMAP1B, DMXL2, ABHD18, PIP4K2B, LTA, MBOAT2, CEACAM1, FAM241A, ADM5, XRCC2, AIFM2, BFSP1, TMEM37, RBM8A, LIN9, SPAG9,
ITSN1, NDUFB9, DKKL1, HMGCS1, RGS22, TSSK4, VWF, EIF4A3, TMEM213, DSCAML1, DPPA4, PHACTR4, GFRA4, THOP1, CUX2, EXOSC9, ADGRF5, TET1, ARSK, SKIC3, KLHL31, PPP1CC, TMEM120B, ZNF34, KLRD1,
ZNF134, ZNF8, EEF1AKMT2, DHX36, MPP2, TMEM35B, XAGE1A, KDM6A, KRT17, PIP5K1B, TMCO4, PRND, FIGLA, C1QTNF3, EFCAB11, TDP1, RTF2, MICOS10, CRYL1, WAS, COMMD4, FAM236A, CRIM1, MATCAP1, ARF1,
DCST2, DCST1, PSKH1, SNRPN, LPIN1, HYOU1, PRAME, UBA5, SLC25A23, TLL1, ZNF474, ZNF475, TRH, ATP1A4, RPL30, IL23R, CFAP58, ZNF224, UGT2B7, SPNS1, STAC, CBX2, ZNF490, RRP9, PLD2,
SCAP, PTHLH, RGS7BP, OR5B2, ZER1, CD28, TNFAIP6, WIPI1, DSG2, PTGDR, SIGLEC6, CCDC15, CYP3A7-CYP3A51P, MAGI3, FOXC2, FBL, EPHB3, IPO9, BCL6B, GABBR1, COASY, GGA3, PDHA2, SPG11, SYTL3,
USH1G, CATSPER2, DNAH11, RLIM, NPAS4, MYOM3, CDC25C, PRKD2, FAM156B, BPIFC, PGM1, ITGB3BP, HAO2, MTFR1, NOP53, SPHKAP, PARP14, ATRAID, KCNS2, CDH8, WWTR1, RLN1, RLN2, CCNB1IP1, AARS2,
B9D2, ADAMTSL3, CGB8, MED10, UNCX, RMND5A, CENPU, EIF4EBP1, GALNS, LZTS1, COX6C, KCNE2, FOXE1, PRAC2, REG1B, CLU, HMGN3, ARHGAP5, HERC4, AK8, CNBP, PDPN, CIB3, ZNF391, GABRB2,
GPR85, CABLES1, HMG20A, LGALS13, FAM170B, ANKRD44, KCNJ5, FKBP3, PLEKHA2, NIN, OR13H1, RAPGEFL1, MARCHF5, SIGLEC15, PKIG, DIPK2A, PLSCR1, MMACHC, ADGRG7, ATP1B1, TNNT1, CENPH, FBXW4, CBLN3, PCDHB16,
ADAMTS7, HTR3D, WNT7A, PMS1, ORMDL1, TIGD2, FAM13A, SYT12, CORO2A, ADGRG2, FOXL2NB, FOXL2, MND1, CLPSL2, TMED3, TNIP1, SHCBP1, IGFBP6, U2AF2, KRABD3, GALP, RAB4A, KRT13, SIMC1, RPAP3,
LAMB1, ESPNL, SOX11, SNX17, EIF2B4, ITGB3, ZBTB21, SEPTIN1, CIMIP3, TRIM14, TINF2, NICN1, CKAP2, GALR1, ARMH3, TRA2B, ZNF655, DEFB134, VPS35, ORC6, TIMM13, NRDC, HNRNPH2, CX3CR1, RGPD1,
PRSS23, FMNL2, BBX, RAPGEF6, DOK5, FAM163B, COQ5, CHRNA6, AP1G2, PRR5L, MOCS1, ARL5A, NKIRAS2, NPAT, ATM, SEC61A1, MGLL, OLR1, ZNF384, VIPR2, GPC4, HDAC7, NALF2, HEPHL1, MAP3K9,
CNGA1, CHD4, ZNF124, LEF1, UNC50, COA5, FBP1, FBXL18, TAGAP, CDR2, NKX2-1, KRT15, PRKAA2, PLPP3, AP5M1, DTD2, PTPN2, TFAP2C, ERC2, RHCG, DOP1B, GDA, STAT1, CYB5R5, ENAH,
ASCC3, RNASET2, ISL1, CRABP1, KLK15, METTL18, OR1N1, FHIT, SP4, ARF3, CACYBP, RPL36AL, PGAM4, PARD3, USP30, DGKK, AP4B1, GPR6, PODNL1, ITPR1, PIH1D1, ABCG4, MRPS27, AURKAIP1, RINL,
KLHL5, CUX1, CDK13, LBHD1, TBC1D16, SDF2, RD3, RTN2, PRKDC, MCM4, TXNL1, WDR7, DYNLT1, ATP5MC3, SERPINA3, IGSF9, NOL6, ACO2, BLOC1S5, GLRX2, ANGPTL4, XPO1, ZNF442, TGFB3, TGM3,
NCKAP5L, TAF3, POTEB3, PPIL6, USP50, NUTM2F, MYH13, ANXA13, KIAA1217, PRAMEF12, ERCC1, PMM2, TSPAN5, GK2, BBC3, MACROD2, COPS9, TASOR, MADD, MKX, GPRIN1, DCAF15, GSTM3, ALAS2, LMNA,
UGT2B11, WNT4, TANGO6, CKM, KLHL21, ID2, CCSER1, ASAP3, COPB1, ST6GALNAC2, PWWP3B, ZSCAN21, TCF23, KIAA0753, TXNDC17, TOP1, PDYN, RAD51AP2, UBE2V1, UTP6, CROT, DONSON, ZNF223, CSRNP2, CHIA,
BLCAP, CCDC175, OR7A17, SCGB3A2, CNOT6, LGI1, MRS2, SLAMF9, WAC, CLEC4M, TMEM59L, CRLF1, C1QC, KRT80, EIF3K, MAP4K1, RTL8C, ZZZ3, SPACA5, SDR42E2, IL1RAP, CAPN10, TTC39B, NDUFS4, COPB2,
TP53BP2, G2E3, CFAP65, CSPG5, CXCL5, CIMAP3, TEAD3, SIX4, MPND, OR56B2, PHF12, IGFBP2, ELMO3, FBXO45, PCOLCE, TBC1D17, TREH, CRBN, LHB, ABCA5, PRKAG3, NUDT11, SLC5A7, ZFHX3, HEXB,
NEDD8, NEDD8-MDP1, GMPR2, SHOX2, FGFR1OP2, INTS13, DYNC1LI2, LSM2, KRTAP10-10, CRK, SLC49A4, RNASE12, NAPSA, TUBAL3, RHOU, NAXE, KANSL1, CDCA7L, MLLT11, ATOSB, ITGA2B, VAMP1, LOXL1, CYP2A7, CR1L,
OR4X2, PDLIM2, ZBTB14, SYPL1, TSNAX, EPS8L3, DCSTAMP, PRPH2, CXCL14, MEFV, SETD5, PCBP2, WDR24, PEX19, HAP1, PDE2A, SH2D4A, SLC23A3, SIGLEC7, TMBIM6, KIAA2012, IER5, ARPC2, CD40LG, SPOCK3,
SGTA, TMEM187, TMSB10, ART5, RNF6, GMFB, COX15, NOXRED1, TAF15, IFI27, MIX23, PLK2, STXBP6, FAM186B, MCF2, KDM2B, C1QTNF5, ZFR2, CCKBR, ACCSL, BLID, SPART, PSMC6, TREX2, RHOD,
PARP11, ADGRD2, CCL13, CACNG7, PRSS36, DIDO1, GNG12, TRAF4, WWC1, GSTM4, MMS19, DLX6, TMOD3, DEFB4A, GLIS2, SLAIN1, FERRY3, NOL4, MPDU1, LCMT1, MINDY1, PRUNE1, PRRT1, TENT5A, DNAJC28,
SCIMP, C1QTNF6, PSMD11, OR7A10, STK38L, SLCO1B1, RAB3IL1, DENND4A, MUC17, CNOT4, ANAPC13, ADH7, XKR7, CHAC2, EPHA7, AGPAT2, SPTLC1, PRSS35, REG3A, ALPK1, NCR3, GLI1, TMEM26, PXDC1, SIRT6,
ANKRD24, OR1A2, BSDC1, HOXA2, CSH2, CSH1, FCER2, CD1B, BCL9, H4C7, HLA-DRA, EIF6, HCST, ZNF577, FMOD, IVNS1ABP, PRSS48, MIER2, ANKRD6, ZBTB2, TSPAN8, DVL3, NIF3L1, VSX2, GDF15,
PDIA5, RUBCNL, WDR33, FGF14, RASGEF1C, STK32A, SLC22A1, CCR7, SCN10A, MZT2B, SLC47A2, THBS1, PHF23, KDM4D, CWC15, PPM1M, NSMF, CENPL, PON2, SLC35A5, EDN1, SLU7, PTTG1, WIZ, RBP4,
ATP6V1E2, SOWAHA, LRRC27, DUSP29, PDGFRA, ARHGEF39, CSRNP1, CTBP2, KRT81, ART3, PARP1, RHBDF1, ECSCR, MAS1L, CFAP61, NCCRP1, IQSEC3, FUT6, CBX3, HNRNPA2B1, DPPA2, KCNE5, CHMP5, IKZF4, COMT,
PRKCSH, EMC1, RASSF7, CERK, PLXNA4, OR51D1, HSFX2, ACKR2, HIGD1A, IQCB1, SLC39A12, SERPINB13, HECW2, PTCHD3, CARD10, EFNA4, EFNA4-EFNA3, HSD3B2, ARHGEF25, MPZL2, CRH, SUV39H2, CHRDL2, HAX1, IRF4,
CIB4, CEND1, PTX3, COLEC11, FUZ, TACR3, PF4V1, AKAP13, PHETA2, SERINC3, PPP4R3C, TRAPPC1, CNTROB, DUXA, PABIR1, SPAG17, KLHL2, CHGB, MYT1L, GRXCR1, SLC35F2, RAB39A, GIMAP2, ZNF420, FIGN,
TLDC2, SAA2-SAA4, FCGR2B, CORO1C, TP53I3, MYG1, NBEAL2, DNAI1, STYK1, TMEM8B, PLEKHA1, LMBR1L, THUMPD2, NOVA2, OR2T5, PKD1L2, ZNF521, LPP, KHSRP, SVOPL, GABPB2, MTMR11, ADGRG5, SAMD8, ATCAY,
GJB3, TERF2, GALNT3, RAVER1, GAS7, HOMER1, PRR36, CEP95, MPC1L, RBM15, RBMXL1, SLC25A14, KYAT3, IDH3G, ENTREP3, SOX15, ZNF618, USP46, ZC3HAV1, NDUFB11, STC2, GAD2, INTS12, DAB2IP, GALNT2,
LIN28A, SELL, BAHD1, ENKUR, FBXO48, DCUN1D3, ERI2, CLEC9A, PURA, SACK1F, ADGRG6, DOCK11, MTHFR, SMARCA4, MDFI, ECHDC3, CPSF2, SERPINA9, ARX, TMEM109, TSHZ1, EIF2AK2, GPR15LG, GCM1, APBB2
